Organism: Dictyostelium discoideum
Source: Gene Ontology annotations
Aspect: molecular function
Evidence codes: IEA electronic annotation; ISS sequence or structural similarity

Genes annotated directly (2):
- DDB_G0292920 (C2 tensin-type domain-containing protein): enables, IEA
- pten (3-phosphatidylinositol 3-phosphatase): enables, ISS; IEA

GO term: inositol-1,3,4,5-tetrakisphosphate 3-phosphatase activity
Catalysis of the reaction: 1D-myo-inositol 1,3,4,5-tetrakisphosphate + H2O = 1D-myo-inositol 1,4,5-trisphosphate + phosphate.
Identifier: GO:0051717
Parent terms: is a inositol tetrakisphosphate phosphatase activity
